Syndecan-1 (SDC1)
Therapeutic Target Database, clinical trial target

Gene: SDC1
Synonyms: SYND1; SDC; CD138
Class: Peptide translocating syndecan
Function: Regulates exosome biogenesis in concert with SDCBP and PDCD6IP. Cell surface proteoglycan that bears both heparan sulfate and chondroitin sulfate and that links the cytoskeleton to the interstitial matrix.

Drugs by highest clinical status
Phase 2: BT-062
Phase 1/2: CD138 CAR T cells (car-t-cell-therapy); CART-138 cells (car-t-cell-therapy); CART-138 cells (car-t-cell-therapy)
Phase 1: CAR138 T Cells (car-t-cell-therapy)
Clinical trial: CAR-T cells targeting CD138 (car-t-cell-therapy)
